Organism: Homo sapiens
Source: Enrichr library BioPlex 2017
Set type: proteins that physically interact with the named protein or belong to its complex
Resource: http://bioplex.hms.harvard.edu/

Genes (27):
ANTXR1 CXXC1 ERF FASLG FHOD1 HTT KRABD3 KSR1 L3MBTL3 LRFN1 PIK3R2 POM121 PPM1E PRMT2IP PSRC1 SALL2 SAMD1 SETD1A SETD1B SETD5 SHANK3 TIGD5 TRAPPC2 TTC28 UBB
UBR5 VCPIP1

Gene list: PRMT2
